Tnfrsf1a
Mus musculus, miEAA, miRTarBase mature

microRNAs (2):
mmu-miR-511-5p, mmu-miR-92a-2-5p
